# glial cell-derived neurotrophic factor receptor signaling pathway

Organism: Macaca mulatta
Source: Gene Ontology annotations
Aspect: biological process
Evidence codes: IBA biological aspect of ancestor; IEA electronic annotation; ISS sequence or structural similarity

The series of molecular signals initiated by a ligand binding to a glial cell-derived neurotrophic factor receptor.

Genes annotated directly (5):
- SULF1 (sulfatase 1): involved in, ISS; IEA
- GDNF (glial cell derived neurotrophic factor): involved in, IBA
- NRTN (neurturin): involved in, IEA; IBA
- ARTN (artemin): involved in, IBA; IEA
- PSPN (persephin): involved in, IBA; IEA

Genes annotated directly: involved in, IEA (7):
GFRA1, GFRA2, GFRA3, GFRA4, GFRAL, RET, SULF2

Further genes annotated to more specific terms (1):
- GDF15 (growth differentiation factor 15)

Identifier: GO:0035860
Synonyms: GDNF receptor signaling pathway; glial cell derived neurotrophic factor receptor signaling pathway; glial cell line-derived neurotrophic factor receptor signalling pathway; glial cell-derived neurotrophic factor receptor signalling pathway
Parent terms: is a cell surface receptor protein tyrosine kinase signaling pathway
Child terms with annotated genes: GDF15-GFRAL signaling pathway (3)
